Organism: Escherichia coli K-12
Source: Gene Ontology annotations
Aspect: molecular function
Evidence codes: EXP inferred from experiment; IBA biological aspect of ancestor; IDA direct assay; IEA electronic annotation

Genes annotated directly (1):
- poxB (pyruvate oxidase): enables, IDA PMID:16593486; EXP PMID:18988747; EXP PMID:2663858; EXP PMID:3527254; 5 more

GO term: pyruvate dehydrogenase (quinone) activity
Catalysis of the reaction: a ubiquinone + H2O + pyruvate = a ubiquinol + acetate + CO2.
Identifier: GO:0052737
Synonyms: pyruvate:ubiquinone oxidoreductase activity
Parent terms: is a oxidoreductase activity, acting on the aldehyde or oxo group of donors, with a quinone or similar compound as acceptor
